microcephaly, epilepsy, and diabetes syndrome 2
Saccharomyces cerevisiae S288C, Alliance of Genome Resources disease annotations

A microcephaly, epilepsy, and diabetes syndrome that has material basis in homozygous mutation in the YIPF5 gene on chromosome 5q31.

Identifier: DOID:0070831
Synonyms: MEDS2
Parent terms: is a microcephaly, epilepsy, and diabetes syndrome
Evidence codes: IEA electronic annotation

Associated genes (1):
- YIP1 (transporter YIP1): implicated via orthology, IEA based on YIPF5 (Hsa)
